# response to dehydroepiandrosterone

Organism: Macaca mulatta
Source: Gene Ontology annotations
Aspect: biological process
Evidence codes: IBA biological aspect of ancestor

Any process that results in a change in state or activity of a cell or an organism (in terms of movement, secretion, enzyme production, gene expression, etc.) as a result of a dehydroepiandrosterone stimulus.

Genes annotated directly (1):
- A0A1D5RF97: involved in, IBA

Identifier: GO:1903494
Parent terms: is a response to lipid; is a response to alcohol; is a response to ketone
